Organism: Rattus norvegicus
Source: Gene Ontology annotations
Aspect: biological process
Evidence codes: IEA electronic annotation; ISO sequence orthology

Genes annotated directly (2):
- Abl1 (ABL proto-oncogene 1, non-receptor tyrosine kinase): acts upstream of or within, ISO | involved in, IEA
- Abl2 (ABL proto-oncogene 2, non-receptor tyrosine kinase): acts upstream of or within, ISO | involved in, IEA

Genes annotated directly: acts upstream of or within, ISO (9):
- Gfap (glial fibrillary acidic protein)
- Map2k1 (mitogen activated protein kinase kinase 1)
- Mapk1 (mitogen activated protein kinase 1)
- Mapk3 (mitogen activated protein kinase 3)
- Plpp3 (phospholipid phosphatase 3)
- Ptpn11 (protein tyrosine phosphatase, non-receptor type 11)
- Shh (sonic hedgehog signaling molecule)
- Ttc21b (tetratricopeptide repeat domain 21B)
- Vim (vimentin)

GO term: Bergmann glial cell differentiation
The process in which neuroepithelial cells of the neural tube give rise to Brgmann glial cells, specialized bipotential progenitors cells of the cerebellum. Differentiation includes the processes involved in commitment of a cell to a specific fate.
Identifier: GO:0060020
Parent terms: is a astrocyte differentiation
